chemokine receptor transport out of membrane raft
Rattus norvegicus, Gene Ontology annotations

The directed movement of a chemokine receptor out of a membrane raft.

Identifier: GO:0032600
Synonyms: chemokine receptor translocation out of membrane raft; chemokine receptor transport out of lipid raft
Parent terms: is a protein transport out of membrane raft; is a chemokine receptor transport within lipid bilayer
Aspect: biological process
Evidence codes: ISO sequence orthology; ISS sequence or structural similarity

Genes annotated directly (1):
- Cd24 (CD24 molecule): involved in, ISS; ISO
